negative regulation of action potential
Homo sapiens, Gene Ontology annotations

Any process that stops, prevents, or reduces the frequency, rate or extent of action potential creation, propagation or termination. This typically occurs via modulation of the activity or expression of voltage-gated ion channels.

Identifier: GO:0045759
Synonyms: down regulation of action potential; down-regulation of action potential; downregulation of action potential
Parent terms: is a negative regulation of biological process; is a regulation of action potential
Regulates: negatively regulates action potential
Child terms with annotated genes: negative regulation of ventricular cardiac muscle cell action potential (1); negative regulation of neuronal action potential (1)
Aspect: biological process
Evidence codes: IDA direct assay; IEA electronic annotation; ISS sequence or structural similarity

Genes annotated directly (4):
- CHRNB2 (cholinergic receptor nicotinic beta 2 subunit): involved in, ISS
- CNR2 (cannabinoid receptor 2): involved in, IEA
- HCN1 (hyperpolarization activated cyclic nucleotide gated potassium channel 1): involved in, IEA
- SUMO1 (small ubiquitin like modifier 1): involved in, IDA PMID:19223394

Further genes annotated to more specific terms (2):
BIN1, NPY2R
